cytoplasmic ribonucleoprotein granule
Canis lupus familiaris, Gene Ontology annotations

A ribonucleoprotein granule located in the cytoplasm.

Identifier: GO:0036464
Parent terms: is a ribonucleoprotein granule; part of cytoplasm
Child terms with annotated genes: P-body (78); cytoplasmic stress granule (74); chromatoid body (8); P granule (19); cytoplasmic U snRNP body (1); neuronal ribonucleoprotein granule (4)
Aspect: cellular component
Evidence codes: IBA biological aspect of ancestor; IEA electronic annotation; ISS sequence or structural similarity

Genes annotated directly (1):
- SMN (survival motor neuron): located in, ISS

Genes annotated directly: located in, IEA (33):
MAP1LC3C, ASZ1, BTBD2, MYH1, ZC3H12C, ZC3H12B, UPF1, LSM14B, NUCLEOLIN, BTBD1, IQGAP1, RBM20, RPL28, FXR2, TUT4, DHX9, LSM14A, STAU1, PATL1, MOBP, FXR1, RPS4X, TDRD7, INA, SMG5,
DYNC1I1, PSMC2, ZAR1, TOP1, EDC3, ZAR1L, ZC3H12A, EIF4ENIF1

Genes annotated directly: is active in, IBA | located in, IEA (5):
AGO1, AGO2, KHNYN, NYNRIN, ZC3H12D

Further genes annotated to more specific terms (147):
- TRIM21 (tripartite motif containing 21)
- LOC611215 (eukaryotic translation initiation factor 4E type 2-like)
- LARP4B (La ribonucleoprotein 4B)
- IGF2BP2 (insulin like growth factor 2 mRNA binding protein 2)
- HIPK2 (homeodomain interacting protein kinase 2)
- SYNE1 (spectrin repeat containing nuclear envelope protein 1)
- DDX1 (DEAD-box helicase 1)
- EIF2S1 (eukaryotic translation initiation factor 2 subunit alpha)
- PNRC2 (proline rich nuclear receptor coactivator 2)
- LIMD1 (LIM domain containing 1)
- A0A5F4C3R1
- CTSG (cathepsin G)
- CLOCK (clock circadian regulator)
- TDRKH (tudor and KH domain containing)
- RBFOX1 (RNA binding fox-1 homolog 1)
- SNRPG (small nuclear ribonucleoprotein polypeptide G)
- DCP2 (decapping mRNA 2)
- TNRC6C (trinucleotide repeat containing adaptor 6C)
- KPNB1 (karyopherin subunit beta 1)
- CNOT1 (CCR4-NOT transcription complex subunit 1)
- PARP12 (poly(ADP-ribose) polymerase family member 12)
- IGF2BP1 (insulin like growth factor 2 mRNA binding protein 1)
- EIF4G1 (eukaryotic translation initiation factor 4 gamma 1)
- C9orf72 (C9orf72-SMCR8 complex subunit)
- ROCK1 (Rho associated coiled-coil containing protein kinase 1)
- LSM10 (LSM10, U7 small nuclear RNA associated)
- PATL2 (PAT1 homolog 2)
- RPTOR (regulatory associated protein of MTOR complex 1)
- DCPS (decapping enzyme, scavenger)
- YTHDF2 (YTH N6-methyladenosine RNA binding protein F2)
- MCRIP1 (MAPK regulated corepressor interacting protein 1)
- TDRD9 (tudor domain containing 9)
- KHSRP (KH-type splicing regulatory protein)
- PSMA2 (proteasome 20S subunit alpha 2)
- TDRD6 (tudor domain containing 6)
- DCP1B (decapping mRNA 1B)
- STAU2 (staufen double-stranded RNA binding protein 2)
- DAZAP2 (DAZ associated protein 2)
- CASC3 (CASC3 exon junction complex subunit)
- NANOS2 (nanos C2HC-type zinc finger 2)
- FMR1 (Fragile X messenger ribonucleoprotein 1)
- LOC486307 (piwi-like protein 1)
- LOC119865722 (YTH domain-containing family protein 1-like)
- CIRBP (cold inducible RNA binding protein)
- CSDE1 (cold shock domain containing E1)
- LOC119865119 (proline-rich nuclear receptor coactivator 2-like)
- DDX6 (DEAD-box helicase 6)
- DDX25 (DEAD-box helicase 25)
- TNRC6A (trinucleotide repeat containing adaptor 6A)
- A0A8I3NWB2
- HELZ (helicase with zinc finger)
- RC3H1 (ring finger and CCCH-type domains 1)
- ANKRD34C (ankyrin repeat domain 34C)
- MEX3A (mex-3 RNA binding family member A)
- PABPC1L (poly(A) binding protein cytoplasmic 1 like)
- USP5 (ubiquitin specific peptidase 5)
- LSM2 (LSM2 homolog, U6 small nuclear RNA and mRNA degradation associated)
- TRIM71 (tripartite motif containing 71)
- PKP1 (plakophilin 1)
- ZNFX1 (zinc finger NFX1-type containing 1)
- A0A8I3S9D5
- ZFAND1 (zinc finger AN1-type containing 1)
- AGO3 (argonaute RISC catalytic component 3)
- LSM3 (LSM3 homolog, U6 small nuclear RNA and mRNA degradation associated)
- ATXN2 (ataxin 2)
- PABPC5 (poly(A) binding protein cytoplasmic 5)
- PABPC4L (poly(A) binding protein cytoplasmic 4 like)
- DCP1A (decapping mRNA 1A)
- NOCT (nocturnin)
- LARP1 (La ribonucleoprotein 1, translational regulator)
- AJUBA (ajuba LIM protein)
- CNOT7 (CCR4-NOT transcription complex subunit 7)
- PAN2 (poly(A) specific ribonuclease subunit PAN2)
- PIWIL1 (piwi like RNA-mediated gene silencing 1)
- ENDOV (endonuclease V)
- G3BP2 (G3BP stress granule assembly factor 2)
- CARHSP1 (calcium regulated heat stable protein 1)
- ZFP36 (ZFP36 ring finger protein)
- PIWIL2 (piwi like RNA-mediated gene silencing 2)
- GARRE1 (granule associated Rac and RHOG effector 1)
- APOBEC3Z3 (apolipoprotein B mRNA editing enzyme, catalytic polypeptide-like 3Z3)
- MAEL (maelstrom spermatogenic transposon silencer)
- EDC4 (enhancer of mRNA decapping 4)
- CAPRIN1 (cell cycle associated protein 1)
- GRB7 (growth factor receptor bound protein 7)
- LOC119876038 (protein lin-28 homolog A)
- PABPC4 (poly(A) binding protein cytoplasmic 4)
- A0A8I3MYH2
- MEX3B (mex-3 RNA binding family member B)
- A0A8I3PDC8
- TDRD1 (tudor domain containing 1)
- A0A8I3PWT6
- WTIP (WT1 interacting protein)
- RBPMS2 (RNA binding protein, mRNA processing factor 2)
- RBPMS (RNA binding protein, mRNA processing factor)
- DHX36 (DEAH-box helicase 36)
- UHMK1 (U2AF homology motif kinase 1)
- EIF4EBP2 (eukaryotic translation initiation factor 4E binding protein 2)
- LSM1 (LSM1 homolog, mRNA degradation associated)
- ARC (activity regulated cytoskeleton associated protein)
- PAN3 (poly(A) specific ribonuclease subunit PAN3)
- PUM2 (pumilio RNA binding family member 2)
- PUM1 (pumilio RNA binding family member 1)
- APOBEC3Z1 (apolipoprotein B mRNA editing enzyme, catalytic polypeptide-like 3Z1)
- RNF135 (ring finger protein 135)
- MOV10L1 (Mov10 like RNA helicase 1)
- LOC479071 (probable ATP-dependent RNA helicase DDX6)
- SAMD4B (sterile alpha motif domain containing 4B)
- HABP4 (hyaluronan binding protein 4)
- LSM6 (LSM6 homolog, U6 small nuclear RNA and mRNA degradation associated)
- IGF2BP3 (insulin like growth factor 2 mRNA binding protein 3)
- YTHDF3 (YTH N6-methyladenosine RNA binding protein F3)
- RC3H2 (ring finger and CCCH-type domains 2)
- LOC111098242 (small nuclear ribonucleoprotein G-like)
- LOC119878910 (polyadenylate-binding protein 1-like 2)
- SAMD4A (sterile alpha motif domain containing 4A)
- SHFL (shiftless antiviral inhibitor of ribosomal frameshifting)
- PRKAA2 (protein kinase AMP-activated catalytic subunit alpha 2)
- LARP4 (La ribonucleoprotein 4)
- A0A8I3S472
- TIA1 (TIA1 cytotoxic granule associated RNA binding protein)
- PIWIL4 (piwi like RNA-mediated gene silencing 4)
- LARP1B (La ribonucleoprotein 1B)
- CNOT9 (CCR4-NOT transcription complex subunit 9)
- CNOT3 (CCR4-NOT transcription complex subunit 3)
- ZFP36L1 (ZFP36 ring finger protein like 1)
- MOV10 (Mov10 RNA helicase)
- AICDA (activation induced cytidine deaminase)
- NUFIP2 (nuclear FMR1 interacting protein 2)
- EIF3B (eukaryotic translation initiation factor 3 subunit B)
- A0A8I3PX40
- ATXN2L (ataxin 2 like)
- TRIM25 (tripartite motif containing 25)
- TIAL1 (TIA1 cytotoxic granule associated RNA binding protein like 1)
- DIS3L2 (DIS3 like 3'-5' exoribonuclease 2)
- SSB (small RNA binding exonuclease protection factor La)
- MCRIP2 (MAPK regulated corepressor interacting protein 2)
- SMG1 (SMG1 nonsense mediated mRNA decay associated PI3K related kinase)
- PRRC2A (proline rich coiled-coil 2A)
- FAM184A (family with sequence similarity 184 member A)
- POLR2G (RNA polymerase II subunit G)
- TNRC6B (trinucleotide repeat containing adaptor 6B)
- HECA (hdc homolog, cell cycle regulator)
- PTBP1 (polypyrimidine tract binding protein 1)
- VCP (valosin containing protein)
- G3BP1 (G3BP stress granule assembly factor 1)
- TDRD5 (tudor domain containing 5)
